Organism: Mus musculus
Source: miEAA, GO Annotations indirect mature

microRNAs (22):
mmu-miR-3062-5p, mmu-miR-466b-3p, mmu-miR-9-5p, mmu-miR-7b-5p, mmu-miR-15a-5p, mmu-miR-466c-3p, mmu-miR-324-3p, mmu-miR-1897-5p, mmu-miR-425-5p, mmu-miR-149-5p, mmu-miR-489-3p, mmu-miR-129-5p, mmu-miR-22-3p, mmu-miR-5125, mmu-miR-5116, mmu-miR-1264-3p, mmu-miR-3110-5p, mmu-miR-466p-3p, mmu-miR-320-3p, mmu-miR-340-5p, mmu-miR-5098, mmu-miR-878-3p

microRNA set: histone H3-K14 acetylation (GO:0044154)
